GO term: AMP biosynthetic process
Species: Gallus gallus
Database: Gene Ontology annotations
Description: The chemical reactions and pathways resulting in the formation of AMP, adenosine monophosphate.
Identifier: GO:0006167
Synonyms: AMP anabolism; AMP biosynthesis; AMP formation; AMP synthesis
Parent terms: is a purine ribonucleotide biosynthetic process; is a purine ribonucleoside monophosphate biosynthetic process; is a AMP metabolic process
Child terms with annotated genes: 'de novo' AMP biosynthetic process (6); AMP salvage (6)
Aspect: biological process
Evidence codes: IBA biological aspect of ancestor; IEA electronic annotation

Genes annotated directly (4):
- ADSS2 (adenylosuccinate synthase 2): involved in, IEA
- NUDT2 (nudix hydrolase 2): involved in, IBA
- ADSS1 (adenylosuccinate synthase 1): involved in, IEA
- ADSL (adenylosuccinate lyase): involved in, IEA

Further genes annotated to more specific terms (7):
ADA, GART, ATIC, APRT, ADK, PPAT, APRTL
